Disease: Cornelia de Lange syndrome 4
Species: Caenorhabditis elegans
Database: Alliance of Genome Resources disease annotations
Description: A Cornelia de Lange syndrome that has material basis in heterozygous mutation in the RAD21 gene, which encodes a component of the cohesin complex, on chromosome 8q24.
Identifier: DOID:0080508
Synonyms: CDLS4; Cornelia de Lange syndrome 4 with or without midline brain defects
Parent terms: is a autosomal dominant disease; is a Cornelia de Lange syndrome
Evidence codes: IEA electronic annotation

Associated genes (2):
- coh-1 (Rad21/Rec8-like protein C-terminal eukaryotic domain-containing protein;Rad21_Rec8 domain-containing protein): implicated via orthology, IEA based on RAD21 (Hsa), vtd (Dme)
- scc-1 (Sister chromatid cohesion protein 1): implicated via orthology, IEA based on RAD21 (Hsa), vtd (Dme)
